# Asthma, Occupational

Organism: Homo sapiens
Source: Comparative Toxicogenomics Database

Marker or mechanism genes (11):
- CDH17 (cadherin 17): PMID 25918132
- PTGS2 (prostaglandin-endoperoxide synthase 2): PMID 25721048
- TNF (tumor necrosis factor): PMID 25721048
- HERC2 (HECT and RLD domain containing E3 ubiquitin protein ligase 2): PMID 25918132
- PRKD1 (protein kinase D1): PMID 27504716
- PLA2G4A (phospholipase A2 group IVA): PMID 27504716
- TGFB1 (transforming growth factor beta 1): PMID 25721048
- PRKCA (protein kinase C alpha): PMID 27504716
- PTGS1 (prostaglandin-endoperoxide synthase 1): PMID 25721048
- TENM3 (teneurin transmembrane protein 3): PMID 25918132
- AGER (advanced glycosylation end-product specific receptor): PMID 33075463

Identifier: MESH:D059366
